JAK3 (Homo sapiens): relations recorded in curated interaction databases

JAK3 interacts with ALK (IntAct/BioGRID/HPRD) [PMID 11850821, 14968112]; ANXA1 (IntAct/BioGRID) [PMID 32707033]; AP3D1 (IntAct/BioGRID) [PMID 32707033]; APOA1 (BioGRID) [PMID 21988832]; ARAF (IntAct/BioGRID) [PMID 26496610]; BAG2 (IntAct/BioGRID) [PMID 25852190]; CAPN2 (IntAct/BioGRID) [PMID 26496610]; CCNL2 (IntAct/BioGRID) [PMID 26496610]; CCT2 (BioGRID) [PMID 25852190]; CCT3 (IntAct/BioGRID) [PMID 25852190]; CCT4 (IntAct/BioGRID) [PMID 25852190, 26496610]; CCT6A (IntAct/BioGRID) [PMID 25852190, 26496610]; CCT8 (IntAct/BioGRID) [PMID 25852190, 26496610]; CD247 (BioGRID/HPRD) [PMID 11349123]; CD3E (BioGRID) [PMID 11349123]; CD40 (HPRD) [PMID 9133417, 12207328]; CD81 (BioGRID) [PMID 21988832]; CDK1 (IntAct/BioGRID) [PMID 21988832]; CDK4 (IntAct/BioGRID) [PMID 26186194, 28514442]; CENPC (IntAct/BioGRID) [PMID 26496610]; CISH (BioGRID) [PMID 34989544]; COX4I1 (IntAct/BioGRID) [PMID 26496610]; CRY1 (IntAct/BioGRID) [PMID 26496610]; CSNK1E (IntAct/BioGRID) [PMID 26496610]; CXCR4 (BioGRID/HPRD) [PMID 10506573].
JAK3 interacts with DCAF7 (IntAct/BioGRID) [PMID 32707033]; DECR1 (IntAct/BioGRID) [PMID 26496610]; DGKE (IntAct/BioGRID) [PMID 32707033]; DHX16 (IntAct/BioGRID) [PMID 26496610]; DNAJA3 (IntAct/BioGRID) [PMID 32707033]; ERBB3 (IntAct/BioGRID) [PMID 16273093]; FES (HPRD) [PMID 11160325]; FKBP5 (IntAct/BioGRID) [PMID 32707033]; GCN1 (IntAct/BioGRID) [PMID 32707033]; GEMIN6 (IntAct/BioGRID) [PMID 26496610]; GEMIN7 (IntAct/BioGRID) [PMID 32707033]; GNAS (IntAct/BioGRID) [PMID 25852190, 32707033]; GPATCH8 (IntAct/BioGRID) [PMID 25852190]; GTF2B (IntAct/BioGRID) [PMID 21988832]; HSD17B12 (IntAct/BioGRID) [PMID 32707033]; HSP90AA1 (IntAct/BioGRID) [PMID 32707033]; HSP90AB1 (IntAct/BioGRID) [PMID 32707033]; HSP90AB4P (IntAct/BioGRID) [PMID 32707033]; IKBKG (IntAct/BioGRID) [PMID 20098747]; IL2RB (BioGRID/HPRD) [PMID 7532397, 7693677, 7973659, 8022486, 9553136, 10825200 and 1 more]; IL2RG (DIP/BioGRID/HPRD) [PMID 7568005, 7721895, 7973657, 7973658, 7973659, 9553136 and 3 more]; IL4R (BioGRID/HPRD) [PMID 7538655, 9181473, 12207328]; IL6ST (HPRD) [PMID 11557047]; IL7R (BioGRID/HPRD) [PMID 7481769, 15996891, 17554063]; INPP5B (IntAct/BioGRID) [PMID 26496610].
JAK3 interacts with INPP5D (HPRD) [PMID 10358772, 10875931]; IRS1 (BioGRID/HPRD) [PMID 7499365, 9233603, 10358772]; IRS2 (HPRD) [PMID 7499365, 10358772]; JAK1 (BioGRID/HPRD) [PMID 9553136, 11557047, 12207328, 32001089]; JAK2 (BioGRID/HPRD) [PMID 11585385, 12207328]; KHDRBS1 (IntAct/HPRD) [PMID 9045636]; KIT (BioGRID) [PMID 17554063]; LACRT (IntAct/BioGRID) [PMID 32707033]; LARP4 (IntAct/BioGRID) [PMID 32707033]; LAS1L (IntAct/BioGRID) [PMID 32707033]; LCK (HPRD) [PMID 11278738]; LCN1 (IntAct/BioGRID) [PMID 32707033]; LEPR (IntAct/BioGRID) [PMID 11585385]; LGMN (IntAct/BioGRID) [PMID 32707033]; LNX1 (IntAct/BioGRID) [PMID 25814554]; LONP1 (IntAct/BioGRID) [PMID 32707033]; LYSMD2 (IntAct/BioGRID) [PMID 26496610]; MAGED1 (IntAct/BioGRID) [PMID 32707033]; MAGED2 (IntAct/BioGRID) [PMID 25852190, 32707033]; MAPKAP1 (IntAct/BioGRID) [PMID 32707033]; MRPL23 (IntAct/BioGRID) [PMID 26496610]; MST1R (IntAct/BioGRID) [PMID 35384245]; MTF2 (IntAct/BioGRID) [PMID 26496610]; MTFR1 (IntAct/BioGRID) [PMID 32707033]; MTR (IntAct/BioGRID) [PMID 32707033].
JAK3 interacts with MYO18A (BioGRID) [PMID 10733938]; MYO5A (IntAct/BioGRID) [PMID 32707033]; NAP1L1 (IntAct/BioGRID) [PMID 25852190, 32707033]; NAP1L4 (IntAct/BioGRID) [PMID 25852190, 32707033]; NFATC1 (IntAct) [PMID 23263556]; NMI (IntAct/BioGRID) [PMID 26496610]; NPM1 (IntAct) [PMID 14968112]; OPTN (BioGRID) [PMID 34707127]; PIK3R1 (HPRD) [PMID 7662955]; PIK3R2 (IntAct/BioGRID) [PMID 32707033]; PKM (IntAct) [PMID 24606918]; PNPLA6 (IntAct/BioGRID) [PMID 32707033]; POLR3A (IntAct/BioGRID) [PMID 32707033]; PRKAR1A (IntAct/BioGRID) [PMID 32707033]; PRMT5 (BioGRID/HPRD) [PMID 10531356]; PRPF6 (IntAct/BioGRID) [PMID 32707033]; PTGES3 (IntAct/BioGRID) [PMID 32707033]; PTK2B (BioGRID/HPRD) [PMID 9512511]; PTPN2 (HPRD) [PMID 11909529]; PTPN6 (HPRD) [PMID 9520455]; PTPRC (HPRD) [PMID 11994288]; RAB11A (BioGRID) [PMID 26496610]; RAB11B (IntAct) [PMID 26496610]; RAB11FIP2 (IntAct/BioGRID) [PMID 26496610]; RAMP3 (HPRD) [PMID 10733938].
JAK3 interacts with RIC8B (IntAct/BioGRID) [PMID 32707033]; RNPS1 (IntAct/BioGRID) [PMID 25852190]; ROCK2 (IntAct) [PMID 30413785]; RPS5 (BIND) [PMID 7559633]; SH2B2 (HPRD) [PMID 10872802]; SHB (BioGRID/HPRD) [PMID 12200137]; SMPD2 (IntAct/BioGRID) [PMID 32707033]; SOCS1 (BioGRID/HPRD) [PMID 11133764, 27144517, 29674694, 29991678, 34989544]; SOCS2 (BioGRID) [PMID 34989544]; SOCS3 (BioGRID/HPRD) [PMID 10373548, 15385932]; SPTLC1 (IntAct/BioGRID) [PMID 26496610]; SRRM2 (BioGRID) [PMID 25852190]; STAM (BioGRID/HPRD) [PMID 9133424, 10899310]; STAM2 (BioGRID/HPRD) [PMID 10899310]; STAT3 (BioGRID/HPRD) [PMID 10037026, 12207328]; STAT5A (BioGRID/HPRD) [PMID 9047382, 18250158]; STAT5B (BioGRID) [PMID 9047382]; STAT6 (BioGRID) [PMID 12207328]; STUB1 (IntAct/BioGRID) [PMID 26496610, 32707033]; TAF1 (IntAct/BioGRID) [PMID 26496610]; TCP1 (IntAct/BioGRID) [PMID 25852190, 26496610]; TNPO3 (IntAct/BioGRID) [PMID 26496610]; TOP3B (BioGRID) [PMID 35748872]; TUBA4A (IntAct/BioGRID) [PMID 26496610]; TUBB1 (BioGRID) [PMID 25852190].
JAK3 interacts with TYK2 (BioGRID) [PMID 12207328]; UBE2M (BioGRID) [PMID 28581483]; UBR5 (IntAct/BioGRID) [PMID 26496610, 32707033]; UHRF2 (IntAct/BioGRID) [PMID 21952639]; USP9X (IntAct/BioGRID) [PMID 32707033]; VIL1 (HPRD) [PMID 17537734]; WDR45B (IntAct/BioGRID) [PMID 32707033]; WDR46 (IntAct/BioGRID) [PMID 26496610].